# GO0006702 androgen biosynthetic process

Organism: Rattus norvegicus
Source: miEAA, miRWalk GO mature

microRNAs (3):
rno-miR-125a-3p, rno-miR-125a-5p, rno-miR-455-5p
